Disease: Erythroblastosis
Species: Homo sapiens
Database: DisGeNET, all sources
UMLS: C0272138
Class: Disease or Syndrome

Score 0.1 to 0.3 (2):
- ETS1 (ETS proto-oncogene 1, transcription factor)
- TMPRSS2 (transmembrane serine protease 2)

Score below 0.1, mostly text-mined (87):
- EGFR (epidermal growth factor receptor)
- EGF (epidermal growth factor)
- ETS2 (ETS proto-oncogene 2, transcription factor)
- AR (androgen receptor)
- ERBB2 (erb-b2 receptor tyrosine kinase 2)
- KLK3 (kallikrein related peptidase 3)
- CEBPB (CCAAT enhancer binding protein beta)
- ERBB3 (erb-b2 receptor tyrosine kinase 3)
- ERG (ETS transcription factor ERG)
- PTEN (phosphatase and tensin homolog)
- EPO (erythropoietin)
- ERBB4 (erb-b2 receptor tyrosine kinase 4)
- MTOR (mechanistic target of rapamycin kinase)
- MMP9 (matrix metallopeptidase 9)
- SIM2 (SIM bHLH transcription factor 2)
- THRA (thyroid hormone receptor alpha)
- AMACR (alpha-methylacyl-CoA racemase)
- NPTN (neuroplastin)
- BAALC (BAALC binder of MAP3K1 and KLF4)
- BIRC3 (baculoviral IAP repeat containing 3)
- CCND1 (cyclin D1)
- BGN (biglycan)
- CAV1 (caveolin 1)
- CD40 (CD40 molecule)
- CD44 (CD44 molecule (IN blood group))
- CDH1 (cadherin 1)
- CDX2 (caudal type homeobox 2)
- CHEK1 (checkpoint kinase 1)
- COL5A1 (collagen type V alpha 1 chain)
- CSF3 (colony stimulating factor 3)
- CSF3R (colony stimulating factor 3 receptor)
- E2F1 (E2F transcription factor 1)
- EDN1 (endothelin 1)
- ELF3 (E74 like ETS transcription factor 3)
- EWSR1 (EWS RNA binding protein 1)
- FOS (Fos proto-oncogene, AP-1 transcription factor subunit)
- FOSB (FosB proto-oncogene, AP-1 transcription factor subunit)
- GRB7 (growth factor receptor bound protein 7)
- GSN (gelsolin)
- IDH2 (isocitrate dehydrogenase (NADP(+)) 2)
- IFNB1 (interferon beta 1)
- IL2RA (interleukin 2 receptor subunit alpha)
- JUN (Jun proto-oncogene, AP-1 transcription factor subunit)
- JUNB (JunB proto-oncogene, AP-1 transcription factor subunit)
- JUND (JunD proto-oncogene, AP-1 transcription factor subunit)
- KDR (kinase insert domain receptor)
- CD99 (CD99 molecule (Xg blood group))
- GADD45B (growth arrest and DNA damage inducible beta)
- PDCD1 (programmed cell death 1)
- ABCB1 (ATP binding cassette subfamily B member 1)
- PLAG1 (PLAG1 zinc finger)
- PPARG (peroxisome proliferator activated receptor gamma)
- MAPK1 (mitogen-activated protein kinase 1)
- MAPK3 (mitogen-activated protein kinase 3)
- MAP2K2 (mitogen-activated protein kinase kinase 2)
- PROS1 (protein S)
- RAP1B (RAP1B, member of RAS oncogene family)
- RBM3 (RNA binding motif protein 3)
- RPS19 (ribosomal protein S19)
- SELE (selectin E)
- SPINK1 (serine peptidase inhibitor Kazal type 1)
- HNF1B (HNF1 homeobox B)
- TCF3 (transcription factor 3)
- TP53 (tumor protein p53)
- TYRP1 (tyrosinase related protein 1)
- VAV1 (vav guanine nucleotide exchange factor 1)
- VDR (vitamin D receptor)
- VEGFC (vascular endothelial growth factor C)
- CDK10 (cyclin dependent kinase 10)
- NRP2 (neuropilin 2)
- TRPA1 (transient receptor potential cation channel subfamily A member 1)
- MTA1 (metastasis associated 1)
- NPEPPS (aminopeptidase puromycin sensitive)
- KLF1 (KLF transcription factor 1)
- TBC1D9 (TBC1 domain family member 9)
- COMMD5 (COMM domain containing 5)
- PSAT1 (phosphoserine aminotransferase 1)
- TBX22 (T-box transcription factor 22)
- ADIPOR1 (adiponectin receptor 1)
- EGFL7 (EGF like domain multiple 7)
- LEF1 (lymphoid enhancer binding factor 1)
- MIB1 (MIB E3 ubiquitin protein ligase 1)
- MIR145 (microRNA 145)
- MIR221 (microRNA 221)
- MIR27A (microRNA 27a)
- MIR320A (microRNA 320a)
- MIR326 (microRNA 326)
